transcription factor TFIIE complex
Mus musculus, Gene Ontology annotations

A transcription factor which in humans consists of a complex of two alpha and two beta chains. Recruits TFIIH to the initiation complex and helps activate both RNA polymerase II and TFIIH.

Identifier: GO:0005673
Parent terms: is a RNA polymerase II transcription regulator complex; part of RNA polymerase II, holoenzyme
Aspect: cellular component
Evidence codes: IBA biological aspect of ancestor; IEA electronic annotation; ISO sequence orthology

Genes annotated directly (2):
- Gtf2e1 (general transcription factor II E, polypeptide 1 (alpha subunit)): part of, IBA; IEA; ISO
- Gtf2e2 (general transcription factor II E, polypeptide 2 (beta subunit)): part of, IEA; IBA; ISO
